rps3a
Homo sapiens, Harmonizome dataset GeneRIF Biological Term Annotations

ribosomal protein S3A. Ribosomes, the organelles that catalyze protein synthesis, consist of a small 40S subunit and a large 60S subunit. Together these subunits are composed of 4 RNA species and approximately 80 structurally distinct proteins. This gene encodes a ribosomal protein that is a component of the 40S subunit. The protein belongs to the S3AE family of ribosomal proteins. It is located in the cytoplasm. Disruption of the gene encoding rat ribosomal protein S3a, also named v-fos transformation effector protein, in v-fos-transformed rat cells results in reversion of the transformed phenotype. This gene is co-transcribed with the U73A and U73B small nucleolar RNA genes, which are located in its fourth and third introns, respectively. As is typical for genes encoding ribosomal proteins, there are multiple processed pseudogenes of this gene dispersed through the genome. Alternatively spliced transcript variants have been found for this gene. [provided by RefSeq, May 2012] (NCBI Entrez Gene Database, 6189)

Set type: biological term
Association: gene-biological term associations from literature-supported statements describing functions of genes
Measurement: association by literature curation

Genes (2):
RPS3A, NFKB1
